Organism: Homo sapiens
Source: miEAA, miRBase Seed family mature

microRNAs (2):
hsa-miR-16-2-3p, hsa-miR-195-3p

microRNA set: CAAUAUU
